TG(18:0/22:4(7Z,10Z,13Z,16Z)/20:4(8Z,11Z,14Z,17Z))
Homo sapiens, Harmonizome dataset HMDB Metabolites of Enzymes

Link: http://www.hmdb.ca/metabolites/HMDB45257
Set type: metabolite
Association: protein-metabolite associations by manual literature curation
Measurement: association by literature curation

Genes (34):
APOA1 CPT1A MTTP CPT2 APOC3 CEL CPT1B MOGAT1 LIPE MOGAT3 SLC27A1 CETP CES1 APOA4 PNPLA3 LIPA P4HB LIPG MGLL DGAT1 LIPF CD36 APOE APOB MOGAT2
LIPC PNLIPRP2 PLB1 LPL PNLIPRP1 PNLIP PNPLA4 DGAT2 APOA5
